# tRNA (m1A) methyltransferase complex

Organism: Rattus norvegicus
Source: Gene Ontology annotations
Aspect: cellular component
Evidence codes: IBA biological aspect of ancestor; IEA electronic annotation; ISO sequence orthology

A protein complex involved in the catalysis of the formation of the modified nucleotide 1-methyladenosine (m1A) in tRNA. In yeast, it is a heterotetramer of two subunits, Gcd10p and Gcd14p, while in bacteria and archaea it is a homotetramer.

Genes annotated directly (2):
- Trmt6 (tRNA methyltransferase 6 non-catalytic subunit): part of, IEA; IBA; ISO
- Trmt61a (tRNA methyltransferase 61A): part of, IEA; IBA; ISO

Identifier: GO:0031515
Parent terms: is a tRNA methyltransferase complex
